# arthrogryposis, distal, IIa 11

Organism: Homo sapiens
Source: GenCC gene-disease validity submissions

Genes (1):
- MET (MET proto-oncogene, receptor tyrosine kinase): limited (autosomal dominant, Ambry Genetics); limited (unknown, Labcorp Genetics (formerly Invitae)) PMID:30777867

Identifier: MONDO:0031045
